Organism: Escherichia coli K-12
Source: Gene Ontology annotations
Aspect: molecular function
Evidence codes: IBA biological aspect of ancestor; IDA direct assay; IEA electronic annotation; IMP mutant phenotype

Genes annotated directly (1):
- mngB: enables, IDA PMID:14645248; IMP PMID:14645248; IEA; IBA

GO term: alpha-mannosidase activity
Catalysis of the hydrolysis of terminal, non-reducing alpha-D-mannose residues in alpha-D-mannosides.
Identifier: GO:0004559
Parent terms: is a mannosidase activity
